Phenotype: increased adenocarcinoma incidence
Species: Mus musculus
Database: Mouse Genome Informatics, Mammalian Phenotype annotations of single-gene genotypes
Description: higher than normal incidence of a malignant neoplasm of epithelial cells in a glandular or glandular-like pattern
Identifier: MP:0009308
Synonyms: glandular cancer; glandular carcinoma
Parent terms: is a increased carcinoma incidence
Child terms with annotated genes: increased salivary adenocarcinoma incidence (1); increased mammary adenocarcinoma incidence (22); increased lung adenocarcinoma incidence (54); increased intestinal adenocarcinoma incidence (23); increased gastric adenocarcinoma incidence (3); increased pancreatic acinar cell carcinoma incidence (1); increased pancreatic ductal adenocarcinoma incidence (1); increased prostate gland adenocarcinoma incidence (2); increased liver adenocarcinoma incidence (4)

Genes whose perturbation gives this phenotype (12):
- Pms2 (PMS1 homolog2, mismatch repair system component): Pms2<tm1.1Wed>/Pms2<tm1.1Wed> PMID:20624957
- Vhl (von Hippel-Lindau tumor suppressor): Vhl<tm1.1Wkr>/Vhl<+> PMID:19252526
- Trp53 (transformation related protein 53): Trp53<tm1Tyj>/Trp53<+> PMID:11696456; Trp53<tm1Glo>/Trp53<tm4Glo> PMID:21285512; Trp53<tm4Glo>/Trp53<tm4Glo> PMID:21285512; 1 more
- B3gnt6 (UDP-GlcNAc:betaGal beta-1,3-N-acetylglucosaminyltransferase 6): B3gnt6<tm1Lx>/B3gnt6<tm1Lx> PMID:17517967
- Lig1 (ligase I, DNA, ATP-dependent): Lig1<tm3Dwm>/Lig1<tm3Dwm> PMID:12124343
- Brip1 (BRCA1 interacting protein C-terminal helicase 1): Brip1<Gt(RRI409)Byg>/Brip1<Gt(RRI409)Byg> PMID:26637282
- Aurkb (aurora kinase B): Aurkb<tm1.2Mama>/Aurkb<+> PMID:21613325
- Mlh1 (mutL homolog 1): Mlh1<tm1Rak>/Mlh1<+> PMID:10096563
- Trim62 (tripartite motif-containing 62): Trim62<tm1Akil>/Trim62<tm1Akil> PMID:23838884; Trim62<tm1Akil>/Trim62<+> PMID:23838884
- Fdx1 (ferredoxin 1): Fdx1<tm1Xch>/Fdx1<+> PMID:38251655
- Bub1b (BUB1B, mitotic checkpoint serine/threonine kinase): Bub1b<tm1.1Hsl>/Bub1b<+> PMID:23878276
- Cdkn2b (cyclin dependent kinase inhibitor 2B): Cdkn2b<tm1Bbd>/Cdkn2b<tm1Bbd> PMID:10880462

Further genes annotated to more specific terms (90):
- A4gnt (alpha-1,4-N-acetylglucosaminyltransferase)
- Abraxas1 (BRCA1 A complex subunit)
- Abraxas2 (BRISC complex subunit)
- Acp3 (acid phosphatase 3)
- Actb (actin, beta)
- Apc (APC, WNT signaling pathway regulator)
- Atad5 (ATPase family, AAA domain containing 5)
- Bap1 (Brca1 associated protein 1)
- Becn1 (beclin 1, autophagy related)
- Bhlha15 (basic helix-loop-helix family, member a15)
- Bin3 (bridging integrator 3)
- Cdkn1b (cyclin dependent kinase inhibitor 1B)
- Cdkn2c (cyclin dependent kinase inhibitor 2C)
- Ctnnb1 (catenin beta 1)
- Dcc (DCC netrin 1 receptor)
- Dkc1 (dyskeratosis congenita 1, dyskerin)
- Dna2 (DNA replication helicase/nuclease 2)
- Dnai7 (dynein axonemal intermediate chain 7)
- Dok1 (docking protein 1)
- Dok2 (docking protein 2)
- Dok3 (docking protein 3)
- E2f1 (E2F transcription factor 1)
- Eaf2 (ELL associated factor 2)
- Fen1 (flap structure specific endonuclease 1)
- Fzr1 (fizzy and cell division cycle 20 related 1)
- Gnai2 (G protein subunit alpha i2)
- Gon4l (gon-4 like)
- Gprc5a (G protein-coupled receptor, family C, group 5, member A)
- Gpx7 (glutathione peroxidase 7)
- Hck (Hck proto-oncogene, Src family tyrosine kinase)
- Hic1 (hypermethylated in cancer 1)
- Hprt1 (hypoxanthine phosphoribosyltransferase 1)
- Hras (Hras proto-oncogene, GTPase)
- Htatip2 (HIV-1 Tat interactive protein 2)
- Ifng (interferon gamma)
- Il10 (interleukin 10)
- Kras (Kras proto-oncogene, GTPase)
- Lig4 (ligase IV, DNA, ATP-dependent)
- Lmo7 (LIM domain only 7)
- Ltbp4 (latent transforming growth factor beta binding protein 4)
- Lzts1 (leucine zipper, putative tumor suppressor 1)
- Mad1l1 (MAD1 mitotic arrest deficient 1-like 1)
- Mad2l1 (MAD2 mitotic arrest deficient-like 1)
- Mcm4 (minichromosome maintenance complex component 4)
- Mdm2 (MDM2 proto-oncogene)
- Men1 (multiple endocrine neoplasia 1)
- Met (met proto-oncogene, receptor tyrosine kinase)
- Msh2 (mutS homolog 2)
- Msh3 (mutS homolog 3)
- Msmb (beta-microseminoprotein)
- Muc2 (mucin 2)
- Nbn (nibrin)
- Nf1 (neurofibromin 1)
- Nf2 (neurofibromin 2)
- Nudt1 (nudix hydrolase 1)
- Pcbp4 (poly(rC) binding protein 4)
- Pcsk2 (proprotein convertase subtilisin/kexin type 2)
- Plk3 (polo like kinase 3)
- Pold1 (polymerase (DNA directed), delta 1, catalytic subunit)
- Pole (polymerase (DNA directed), epsilon)
- Ppard (peroxisome proliferator activator receptor delta)
- Ppp2r1a (protein phosphatase 2, regulatory subunit A, alpha)
- Prdm2 (PR domain containing 2, with ZNF domain)
- Prdx1 (peroxiredoxin 1)
- Prf1 (perforin 1 (pore forming protein))
- Pten (phosphatase and tensin homolog)
- Rassf1 (Ras association (RalGDS/AF-6) domain family member 1)
- Rassf5 (Ras association (RalGDS/AF-6) domain family member 5)
- Rint1 (RAD50 interactor 1)
- Rnf20 (ring finger protein 20)
- Rnf8 (ring finger protein 8)
- Robo1 (roundabout guidance receptor 1)
- S100a4 (S100 calcium binding protein A4)
- Scrib (scribbled planar cell polarity)
- Smad3 (SMAD family member 3)
- Smarca4 (SWI/SNF related, matrix associated, actin dependent regulator of chromatin, subfamily a, member 4)
- Smg1 (SMG1 nonsense mediated mRNA decay associated PI3K related kinase)
- Smurf2 (SMAD specific E3 ubiquitin protein ligase 2)
- Sptbn1 (spectrin beta, non-erythrocytic 1)
- Srpx (sushi-repeat-containing protein)
- Ssbp2 (single-stranded DNA binding protein 2)
- Stat1 (signal transducer and activator of transcription 1)
- Tcf7 (transcription factor 7, T cell specific)
- Tgfb1 (transforming growth factor, beta 1)
- Tgfbi (transforming growth factor, beta induced)
- Tnk1 (tyrosine kinase, non-receptor, 1)
- Tpx2 (TPX2, microtubule-associated)
- Trp73 (transformation related protein 73)
- Xpa (xeroderma pigmentosum, complementation group A)
- Xpc (xeroderma pigmentosum, complementation group C)
